# decreased histone H3-K9 methylation at silent mating-type cassette during vegetative growth

Organism: Schizosaccharomyces pombe
Source: PomBase single-locus phenotype annotations

A cellular process phenotype observed in the vegetative growth phase of the life cycle in which methylation of lysine at position 9 of histone H3 in heterochromatin at the silenced mating-type cassettes occurs to a lower extent than normal.

Genes whose perturbation gives this phenotype (17):
- rhp6 (ubiquitin-conjugating enzyme E2 2): rhp6+ (wild_type, Overexpression, Co-immunoprecipitation experiment) PMID:12417737
- rdp1 (RNA-directed RNA polymerase (RDRC) Rdp1): rdp1delta (deletion, Chromatin immunoprecipitation experiment) PMID:15218150
- wis1 (mitogen-activated protein kinase kinase Wis1): wis1-DD (amino_acid_mutation, Overexpression, reporter gene assay) PMID:38289024
- rik1 (CLRC ubiquitin ligase complex WD repeat protein Rik1): rik1-304 (unknown, Not assayed or wild type, Western blot assay) PMID:11283354; rik1delta (deletion, Chromatin immunoprecipitation experiment) PMID:15372076
- csn1 (COP9/signalosome complex subunit Csn1): csn1delta (deletion, Co-immunoprecipitation experiment) PMID:25274039
- chp1 (heterochromatin (HP1) family chromodomain protein Chp1): chp1delta (deletion, Chromatin immunoprecipitation experiment) PMID:15475954
- dcr1 (dicer): dcr1delta (deletion, Chromatin immunoprecipitation experiment) PMID:15218150; dcr1delta (deletion, Chromatin immunoprecipitation experiment) PMID:15475954
- csn2 (COP9/signalosome complex subunit Csn2): csn2delta (deletion, Co-immunoprecipitation experiment) PMID:25274039
- atf1 (Atf-CREB family transcription factor Atf1): atf1delta (deletion, Chromatin immunoprecipitation experiment) PMID:19136623
- clr4 (histone lysine H3-K9 methyltransferase (Suv39) Clr4): clr4-R320H (amino_acid_mutation, Not assayed or wild type, Western blot assay) PMID:11283354; clr4-G378S (amino_acid_mutation, Not assayed or wild type, Western blot assay) PMID:11283354; clr4-G486D (amino_acid_mutation, Not assayed or wild type, Chromatin immunoprecipitation experiment) PMID:15475954; 6 more
- pcf1 (histone H3-H4 chaperone, CAF assembly factor (CAF-1) complex subunit A Pcf1): pcf1delta (deletion, Chromatin immunoprecipitation experiment) PMID:18761674
- ddb1 (protein Ddb1): ddb1delta (deletion, Co-immunoprecipitation experiment) PMID:25274039
- ckb1 (CK2 family regulatory subunit Ckb1): ckb1delta (deletion, Chromatin immunoprecipitation experiment) PMID:19136623
- ago1 (argonaute): ago1delta (deletion, Chromatin immunoprecipitation experiment) PMID:15218150
- tas3 (RITS complex subunit 3): tas3delta (deletion, Chromatin immunoprecipitation experiment) PMID:15475954
- clr6 (class 1 histone deacetylase Clr6): clr6-1 (amino_acid_mutation, Not assayed or wild type, Chromatin immunoprecipitation experiment) PMID:15292231
- sir2 (histone deacetylase, Sirtuin family, NAD-dependent Sir2): sir2delta (deletion, reporter gene assay) PMID:12867036

Identifier: FYPO:0003571
Synonyms: decreased histone H3 K9 methylation at silent mating-type cassette during vegetative growth; decreased histone H3-K9 methylation at mating-type region heterochromatin during vegetative growth; decreased histone H3-K9 methylation at silent mating locus during vegetative growth; decreased histone H3K9me at silent mating-type cassette during vegetative growth; decreased histone lysine H3 K9 methylation at silent mating-type cassette during vegetative growth; reduced histone H3-K9 methylation at silent mating-type cassette during vegetative growth
Parent terms: is a decreased histone H3-K9 methylation during vegetative growth
